Organism: Mus musculus
Source: Gene Ontology annotations
Aspect: biological process
Evidence codes: IEA electronic annotation; IMP mutant phenotype; ISO sequence orthology; TAS traceable author statement

Genes annotated directly (3):
- Clcn2 (chloride channel, voltage-sensitive 2): involved in, IMP PMID:20357128
- Kcnk2 (potassium channel, subfamily K, member 2): acts upstream of or within, TAS PMID:11560940
- Kcnn4 (potassium intermediate/small conductance calcium-activated channel, subfamily N, member 4): involved in, IEA; ISO

GO term: stabilization of membrane potential
The accomplishment of a non-fluctuating membrane potential, the electric potential existing across any membrane arising from charges in the membrane itself and from the charges present in the media on either side of the membrane.
Identifier: GO:0030322
Parent terms: is a regulation of membrane potential
